Cell type: Inner cell mass cell, Embryo
Species: Homo sapiens
Database: CellMarker 2.0
Cell Ontology: CL:2000020
Papers: A DNA methylation state transition model reveals the programmed epigenetic heterogeneity in human pre-implantation embryos. Genome biology 2020 (PMID 33198783)
Tissue: Embryo
Condition: normal

Marker genes (3):
- CUBN (cubilin): experiment (PMID 33198783)
- IGF1 (insulin like growth factor 1): experiment (PMID 33198783)
- GDF3 (growth differentiation factor 3): experiment (PMID 33198783)
